Hypermetria (finding)
Homo sapiens, DisGeNET, curated associations

UMLS: C3668822
Class: Finding

Associated genes (4):
- RFC1 (replication factor C subunit 1): score 0.30; CTD; 1 papers
- RPL27A (ribosomal protein L27a): score 0.30; CTD; 1 papers
- SCN8A (sodium voltage-gated channel alpha subunit 8): score 0.30; CTD; 1 papers
- SNX14 (sorting nexin 14): score 0.30; CTD; 1 papers
